Transcription factor: ZNF480 (zinc finger protein 480)
Species: Homo sapiens
Database: ChEA3 tissue library, retina
Content: genes co-expressed with the factor in samples of this tissue

Co-expressed genes (300):
KPNA5 ATP9B ASTN2 WHAMMP3 TEX9 HTN1 CYP46A1 ORC4 FCRL5 AKR1B15 CCDC30 FRK FSIP2 FBXO15 TMEM45A THUMPD1 BLOC1S6 SULT1B1 ARHGAP15 SPATA6L MIPOL1 KLRD1 PCDHA4 CCDC169 TBC1D8B
ZSCAN30 SLFN12L RP11-536C10.3 WHAMMP2 MAB21L3 RP11-749H20.3 WDPCP APOL4 KCNV1 TCAF2 XAF1 RP11-455G16.1 AL138479.3 HTN3 FAM241A ABCA9 ADAM32 OLA1P3 TMEM182 ZNF383 ASB3 AC008072.1 ACSM2A TTC34 RP11-526A4.1
NEDD4 EPPIN CCDC125 TPM3P9 TMEM212 HELB IQCF3 ODF2L CYB5R4 INO80C REL CFAP54 HLA-DQA1 HNRNPA1P54 CFAP69 CTC-281F24.3 TNFRSF9 EFCAB12 PATE4 GADL1 ADAMTS4 CYB5R5 ANKRD26P1 LILRB4 C12orf76
LINC00680 NXNL2 MORC4 ZNF493 FGF13 SLC35E3 FAM228B MUC17 ZNF562 OR4A14P SPTLC3 ZNF788P CNR2 ZKSCAN3 TNIP3 LCLAT1 MTRFR MYOM3 ANXA13 PRDM7 CCDC144A TESPA1 ZDHHC15 MYLK3 ANKRD20A19P
GBP4 CFAP251 INTU CCDC122 MTND5P32 CAPS2 CYP2C9 MYORG CRYBB2P1 COL28A1 GABRP GRAMD4P3 CYP4F11 RDH16 AP002962.1 CYSLTR1 NAALADL2 ADGRF1 CTD-2311M21.2 PTPRC SFTPB SHC4 UTS2B GYG2P1 ZNF571
ZNF774 SKINT1L KCNE4 HHLA1 FIRRM NME7 ALG11 ZNF19 KIAA1328 TBC1D32 RP11-307A17.2 POTEC KIR3DX1 ZNF44 DNAH3 PACRGL ABO TRPM8 AL356289.1 TPRXL SEL1L2 CACNB4 EFHC1 ZNF506 OLR1
HLA-L SSX2 ZNF471 SPN CASP10 MTND5P13 ZC3H11D C4orf36 SLC2A5 RP11-9J18.1 FAM47E STK33 SRD5A1 CYP4F8 BMS1P17 NECTIN4-AS1 RPS6KA5 C4BPB RP11-1217F2.17 ACADSB NPAP1 DIPK2B ANKLE1 ABHD12B DYNAP
LDHAL6CP ZNF200 SLC27A5 HYKK GLIPR1L2 MTCO3P13 AC004980.9 ZNF333 PPIAL4G TOGARAM2 FCAR GOLGA2P11 ACSM2B SHISA9 LIMS3 SFT2D2 ZNF675 ATXN3 OFCC1 CPN2 NPB SLC18A1 VWA3B MUC3A LINC02898
TAC4 KATNAL2 KYNU C16orf54 MTND6P14 ZNF670-ZNF695 SEC14L6 RP11-47I22.4 RP11-402K9.1 FMO5 OR7E94P NFX1 FCGR2B SULT1C5P CD1A GSTO2 C8orf34 FBXO24 ERVW-1 REXO1L1P RP5-1063M23.3 EFCAB5 SCIN ANKRD36BP2 AC079753.4
TLR10 FOXL2NB CA5A KCNMB1 SPP2 SEPTIN7P2 LMNTD1 IGFL4 L2HGDH LRRC74B CLEC4E AC008565.1 MTO1 CD84 PARP15 GNRHR2 HRG ATP10B SIGLEC8 ZNF26 AC073065.3 CHST12 SULT2A1 RP11-504P24.3 RPAP2
EFCAB3 GABPB2 RP11-167N24.3 CMSS1 IYD RP11-74M13.4 TPTE2P2 MTND5P35 MOSPD2 RP11-159F24.2 AL023806.1 USHBP1 MAB21L4 ZNF519 HTRA4 WTIP ERICH3 SLC11A1 GRIN2B BORCS8 ABCC9 MPV17L CYP3A5 ZNF585B CFAP107
MTND6P19 PLA2G7 LPAL2 TCF23 LRTOMT SPINK1 RP5-1000K24.2 ANKRD20A8P SACK1F CCDC90B RP13-726E6.2 RP11-153M7.3 DHRS2 ZNF347 WDR93 SCGB3A2 TMC2 KLF8 APELA KLHL6 MOBP SCIMP SLC9A4 ZNF429 GYPA
